Organism: Homo sapiens
Source: Enrichr library lncHUB lncRNA Co-Expression
Set type: genes whose expression correlates most with the named gene across public RNA-seq samples
Resource: https://amp.pharm.mssm.edu/lnchub/

Genes (100):
ADM, AFG3L2, AKIP1, ALDOA, AMPD3, ARHGEF28, ARSJ, ATP6V0A4, ATP6V0D2, ATP6V1A, ATP6V1G3, BCL2L13, BSND, C12orf75, C4orf36, CA12, CCDC134, CDCA2, CFAP20DC, CLCNKB, CLNK, CYCS, CYREN, DARS2, DLAT,
DLD, DMRT2, DNASE1, DUS4L, DUSP15, ESRRA, FAM24B, FOXI1, FOXI2, GPI, GPRC6A, HCCS, HEPACAM2, HPRT1, HSD11B2, HSPA4L, HTATIP2, IMMT, IMPA2, KLK15, KRTAP5-8, LDHA, LOC107983987, LRRC14B, MIMS1,
MISFA, MRPL15, MRPL17, MTFP1, MTIF2, MUC20, MYO19, NANP, NDUFA6, NT5DC4, NUP37, OGDH, OGDHL, PARVB, PGAM5, PGK1, PIGW, PLCG2, PPIAL4A, PRDM4, PSG9, PUS7, PVALB, PWP1, RACGAP1,
RINT1, RRM1, RTP2, SDHA, SERPINE1, SLC25A39, SLC25A5, SLC3A2, SMIM34, SRFBP1, STAP1, TANGO2, TBC1D1, TBC1D14, TBL2, TIMD4, TMEM106C, TMEM116, TMEM185B, TMEM213, TMEM51, TMEM61, TRIB3, UTP4, VDAC1

Gene set: LINC02709
